Organism: Homo sapiens
Source: Harmonizome
curated annotations of genes with biological processes

## vitamin A transport
The directed movement any form of vitamin A into, out of or within a cell, or between cells, by means of some agent such as a transporter or pore. Vitamin A is any of several retinoid derivatives of beta-carotene, primarily retinol, retinal, or retinoic acid. (Gene Ontology, GO_0071938)
Genes: STRA6

## positive regulation of phospholipid scramblase activity
Any process that activates or increases the frequency, rate or extent of phospholipid scramblase activity. (Gene Ontology, GO_1900163)
Genes: PRKCD

## regulation of synaptic vesicle transport
Any process that modulates the frequency, rate or extent of synaptic vesicle transport. (Gene Ontology, GO_1902803)
Genes: LRRK2, PINK1, PRKN

## lens fiber cell morphogenesis
The process in which the structures of a lens fiber cell are generated and organized. This process occurs while the initially relatively unspecialized cell is acquiring the specialized features of a lens fiber cell. A lens fiber cell is any of the elongated, tightly packed cells that make up the bulk of the mature lens in a camera-type eye. (Gene Ontology, GO_0070309)
Genes: ABI2, ATF4, EPHA2, PROX1

## skeletal muscle atrophy
A process, occurring in skeletal muscle, that is characterized by a decrease in protein content, fiber diameter, force production and fatigue resistance in response to different conditions such as starvation, aging and disuse. (Gene Ontology, GO_0014732)
Genes: ACTN3, ASB2, CFLAR

## regulation of complement activation, lectin pathway
Any process that modulates the frequency, rate or extent of the lectin pathway of complement activation. (Gene Ontology, GO_0001868)
Genes: A2M, SERPING1

## pyrimidine ribonucleoside metabolic process
The chemical reactions and pathways involving any ribonucleoside, a nucleoside in which pyrimidine base is linked to a ribose (beta-D-ribofuranose) molecule. (Gene Ontology, GO_0046131)
Genes: UPP2

## regulation of arachidonate secretion
Genes: AVPR1B, PLA2G10, PLA2R1, SYK

## pyrimidine ribonucleoside triphosphate catabolic process
Genes: ENTPD7

## desmosome maintenance
Genes: RCAN1

## cellular response to serotonin
Genes: TGM2

## negative regulation of exosomal secretion
Any process that stops, prevents or reduces the frequency, rate or extent of exosomal secretion. (Gene Ontology, GO_1903542)
Genes: ATP9A, PRKN, RAB7A, VPS4B

## peptidoglycan transport
Genes: SLC15A2, SLC15A3, SLC15A4

## positive regulation of muscle adaptation
Any process that activates or increases the frequency, rate or extent of muscle adaptation. (Gene Ontology, GO_0014744)
Genes: FOXO3, MYMK, MYOG

## Golgi reassembly
The reformation of the Golgi following its breakdown and partitioning contributing Golgi inheritance. (Gene Ontology, GO_0090168)
Genes: PDCD10, STK25, VCPIP1, VPS13B, YWHAZ

## NAD-cap decapping
Genes: DXO, NUDT12, NUDT16

## regulation of neutrophil extravasation
Any process that modulates the frequency, rate or extent of neutrophil extravasation. (Gene Ontology, GO_2000389)
Genes: ADAM8, CD99, MDK, RIPOR2, XG

## limbic system development
The progression of the limbic system over time from its initial formation until its mature state. The limbic system is a collection of structures in the brain involved in emotion, motivation and emotional aspects of memory. (Gene Ontology, GO_0021761)
Genes: CNTNAP2

## detection of bacterial lipoprotein
The series of events in which a bacterial lipoprotein stimulus is received by a cell and converted into a molecular signal. Bacterial lipoproteins are lipoproteins characterized by the presence of conserved sequence motifs called pathogen-associated molecular patterns (PAMPs). (Gene Ontology, GO_0042494)
Genes: SSC5D

## organic acid catabolic process
The chemical reactions and pathways resulting in the breakdown of organic acids, any acidic compound containing carbon in covalent linkage. (Gene Ontology, GO_0016054)
Genes: PON1, PON3

## negative regulation of norepinephrine secretion
Any process that decreases the frequency, rate or extent of the regulated release of norepinephrine. (Gene Ontology, GO_0010700)
Genes: ADRA2A, ADRA2B, ADRA2C

## walking behavior
Genes: DRD1, DRD2, SPTBN4

## L-isoleucine import across plasma membrane
Genes: SLC6A20

## cellular hyperosmotic salinity response
Any process that results in a change in state or activity of a cell (in terms of movement, secretion, enzyme production, gene expression, etc.) as a result of detection of, or exposure to, an increase in the concentration of salt (particularly but not exclusively sodium and chloride ions) in the environment. (Gene Ontology, GO_0071475)
Genes: AKR1B1

## glycoside catabolic process
The chemical reactions and pathways resulting in the breakdown of glycosides, compounds in which a glycosyl group is substituted into a hydroxyl, thiol or selenol group in another compound. (Gene Ontology, GO_0016139)
Genes: FUCA1, FUCA2, GBA2, GBA3, NAGA, NAT8

## arginine catabolic process to glutamate
Genes: OAT

## peptidyl-cysteine methylation
The methylation of peptidyl-cysteine to form peptidyl-S-methyl-L-cysteine. (Gene Ontology, GO_0018125)
Genes: RAB6A

## skeletal muscle satellite cell differentiation
The process in which a relatively unspecialized cell acquires specialized features of a satellite cell. (Gene Ontology, GO_0014816)
Genes: MEGF10, PAX7

## learned vocalization behavior
Genes: DCANP1, NEUROG1, TIFAB

## pyridine nucleoside catabolic process
The chemical reactions and pathways resulting in the breakdown of any pyridine nucleoside, a nucleoside in which a pyridine base covalently bonded to a sugar, usually ribose. (Gene Ontology, GO_0070638)
Genes: MTAP, PPY


Collection: GO Biological Process Annotations 2025
